Organism: Homo sapiens
Source: Harmonizome dataset HMDB Metabolites of Enzymes
Set type: metabolite
Association: protein-metabolite associations by manual literature curation
Measurement: association by literature curation

Genes (34):
APOA1 APOA4 APOA5 APOB APOC3 APOE CD36 CEL CES1 CETP CPT1A CPT1B CPT2 DGAT1 DGAT2 LIPA LIPC LIPE LIPF LIPG LPL MGLL MOGAT1 MOGAT2 MOGAT3
MTTP P4HB PLB1 PNLIP PNLIPRP1 PNLIPRP2 PNPLA3 PNPLA4 SLC27A1

Gene list: TG(16:0/22:2(13Z,16Z)/20:3n6)
Link: http://www.hmdb.ca/metabolites/HMDB44405
